GO term: metal-dependent deubiquitinase activity
Species: Candida parapsilosis CDC317
Database: Gene Ontology annotations
Description: An metal-dependent isopeptidase activity that cleaves ubiquitin from a target protein to which it is conjugated.
Identifier: GO:0140492
Synonyms: metal-dependent ubiquitin-like hydrolase activity; metal-dependent ubiquitinyl-like hydrolase activity
Parent terms: is a metallopeptidase activity; is a deubiquitinase activity
Aspect: molecular function
Evidence codes: IEA electronic annotation

Genes annotated directly (2):
- CPAR2_407450 (ubiquitin-specific protease): enables, IEA
- UBP13 (ubiquitin-specific protease): enables, IEA
